Organism: Aspergillus nidulans FGSC A4
Source: Gene Ontology annotations
Aspect: cellular component
Evidence codes: IBA biological aspect of ancestor; IEA electronic annotation

Genes annotated directly (3):
- ANIA_04633 (MGR2/ROMO1 family protein): part of, IBA
- pam16: part of, IEA
- pam18 (protein pam18): part of, IEA

Genes annotated directly: part of, IBA; IEA (4):
tim21, tim50, ANIA_01892, ANIA_06348

Further genes annotated to more specific terms (3):
- tim44 (protein translocase subunit TIM44)
- grpE (mitochondrial nucleotide exchange factor MGE1)
- pam17

GO term: TIM23 mitochondrial import inner membrane translocase complex
The protein transport machinery of the mitochondrial inner membrane that typically transports proteins that possess a matrix-targeting N-terminal presequence. The TIM23 complex contains three essential Tim proteins: Tim17 and Tim23 are thought to build a preprotein translocation channel while Tim44 interacts transiently with the matrix heat-shock protein Hsp70 to form an ATP-driven import motor.
Identifier: GO:0005744
Synonyms: mitochondrial inner membrane pre-sequence translocase complex; mitochondrial inner membrane presequence translocase complex; Tim23 complex
Parent terms: is a inner mitochondrial membrane protein complex
Child terms with annotated genes: PAM complex, Tim23 associated import motor (5)
